Gene set: PMC10361908-10120 2023 1395 MOESM7 ESM.pdf-60-ENSG00000165804 ZNF219
Species: Homo sapiens
Database: Enrichr library Rummagene transcription factors
Study: PMC10361908
Set type: gene sets mined from supplementary tables of open-access papers
Resource: https://rummagene.com/

Genes (22):
- ARHGAP11A (Rho GTPase activating protein 11A)
- IQGAP3 (IQ motif containing GTPase activating protein 3)
- MFAP3L (microfibril associated protein 3 like)
- KIF21A (kinesin family member 21A)
- ABHD14B (abhydrolase domain containing 14B)
- CALD1 (caldesmon 1)
- ARMCX6 (armadillo repeat containing X-linked 6)
- HPS1 (HPS1 biogenesis of lysosomal organelles complex 3 subunit 1)
- COLGALT2 (collagen beta(1-O)galactosyltransferase 2)
- CPZ (carboxypeptidase Z)
- SPRYD7 (SPRY domain containing 7)
- E2F2 (E2F transcription factor 2)
- XAF1 (XIAP associated factor 1)
- TIFA (TRAF interacting protein with forkhead associated domain)
- IPO9 (importin 9)
- GSTM3 (glutathione S-transferase mu 3)
- L3MBTL3 (L3MBTL histone methyl-lysine binding protein 3)
- ZFP2 (ZFP2 zinc finger protein)
- PPP1R14C (protein phosphatase 1 regulatory inhibitor subunit 14C)
- COL6A1 (collagen type VI alpha 1 chain)
- ZNF318 (zinc finger protein 318)
- SMC5 (structural maintenance of chromosomes 5)
